Gene set: ESR1
Species: Homo sapiens
Database: Harmonizome dataset MSigDB Cancer Gene Co-expression Modules
Description: estrogen receptor 1. This gene encodes an estrogen receptor, a ligand-activated transcription factor composed of several domains important for hormone binding, DNA binding, and activation of transcription. The protein localizes to the nucleus where it may form a homodimer or a heterodimer with estrogen receptor 2. Estrogen and its receptors are essential for sexual development and reproductive function, but also play a role in other tissues such as bone. Estrogen receptors are also involved in pathological processes including breast cancer, endometrial cancer, and osteoporosis. Alternative promoter usage and alternative splicing result in dozens of transcript variants, but the full-length nature of many of these variants has not been determined. [provided by RefSeq, Mar 2014] (NCBI Entrez Gene Database, 2099)
Link: http://www.broadinstitute.org/gsea/msigdb/cards/MORF_ESR1
Set type: co-expressed gene
Association: gene-gene associations by co-expression of genes across collections of microarray samples
Measurement: gene expression by microarray or RNA-seq

Genes (172):
ABCB9, ABO, ADCY3, ADCYAP1, AFF2, AMFR, AQP5, AQP7, ARL3, ATP6V0A2, ATRX, BARX2, BCL2, BMP10, BNIP1, BRCA1, BRD1, C1orf216, CAMK2G, CASP10, CD6, CDK13, CEP135, CEP162, CFH,
CHD9, CLOCK, CLPX, COLQ, COX6A2, CRHR1, CRYAA, CTRL, CYP11A1, CYP2E1, DAPK2, DGCR5, DNAJC16, DOK1, DPT, DRC3, DTNA, ECE2, ELAVL2, ENTREP1, EP400, ERC1, ESR1, ETV3, FIG4,
FLT1, FNTB, FOSL1, FRYL, FUT6, GJB5, GLE1, GNPAT, GPATCH8, GPR19, GRIK5, GRIP2, HOXD4, HTR4, HTR7, IKBKE, IL13, IL16, IPCEF1, IRF2, ITIH4, ITPR2, IVL, JRK, KAT8,
KIAA0586, KLHL18, KRR1, KRT1, KRT2, KRT33A, KRT86, LOC166994, LPGAT1, LTBP4, MAGEA9, MC2R, MC5R, MFN1, MGA, MLN, MPP2, MSH3, MSL3, MSX1, MT4, MYC, MYO9B, NCKIPSD, NF1,
NFX1, NOS2, NPFF, NR1I2, NRTN, NTNG2, NXPE3, P2RY10, PAX7, PAX8, PAX9, PAXIP1, PCF11, PHF10, PIAS2, PIGB, PIGR, PIK3CB, PLEKHB1, POLR2K, POU6F1, PPP1R3D, PRKACA, PRSS16, PSG1,
PSMF1, PVR, RASSF1, RBBP8, RPS6KB2, RUNX1, RXRG, SCAMP1, SCAPER, SIX3, SLC13A2, SLC16A5, SLC22A24, SLC22A6, SLC2A1, SLC30A3, SLC4A3, SLC5A2, SLC6A11, SMG1, SSTR5, STK17A, SULT2B1, SULT4A1, SYT5,
TACC2, TAF2, TBC1D22A, TBX19, TBX5, TFDP2, TMEM11, TMEM94, TNFRSF25, TRIM24, TTI1, UBE4B, UTRN, WT1, ZBTB22, ZKSCAN3, ZNF133, ZNF134, ZNF157, ZNF500, ZNF592, ZNF710
